# multiple major aortopulmonary collateral arteries

Organism: Mus musculus
Source: Mouse Genome Informatics, Mammalian Phenotype annotations of single-gene genotypes

small ectopic arteries or arterial branches that arise from the aorta or its first-order branches and are distally connected to the pulmonary arterial vasculature

Genes whose perturbation gives this phenotype (5):
- Cxcl16 (C-X-C motif chemokine ligand 16): b2b498Clo/b2b498Clo
- b2b1941Clo: b2b1941Clo/b2b1941Clo
- Fuz (fuzzy planar cell polarity protein): Fuz<b2b1273Clo>/Fuz<b2b1273Clo>
- Kif15 (kinesin family member 15): b2b1117.1Clo/b2b1117.1Clo
- b2b1117Clo: b2b1117Clo/b2b1117Clo

Identifier: MP:0011674
Parent terms: is a aorta pulmonary collateral arteries
